abnormal auditory tube morphology
Mus musculus, Mouse Genome Informatics, Mammalian Phenotype annotations of single-gene genotypes

any structural anomaly in the tube connecting the tympanic cavity and the nasopharynx that allows equalization of pressure between the tympanic cavity and the environment

Identifier: MP:0003330
Synonyms: abnormal Eustachian tube; abnormal pharyngotympanic tube
Parent terms: is a abnormal middle ear morphology
Child terms with annotated genes: absent auditory tube (2)

Genes whose perturbation gives this phenotype (7):
- Chd7 (chromodomain helicase DNA binding protein 7): Chd7<Ome>/Chd7<+> PMID:22539951
- Enpp1 (ectonucleotide pyrophosphatase/phosphodiesterase 1): Enpp1<asj>/Enpp1<asj> PMID:27959908
- Eya4 (EYA transcriptional coactivator and phosphatase 4): Eya4<tm1Jse>/Eya4<tm1Jse> PMID:18219393
- Fbxo11 (F-box protein 11): Fbxo11<Jf>/Fbxo11<+> PMID:12943368
- Gas2l2 (growth arrest-specific 2 like 2): Gas2l2<tm1a(KOMP)Wtsi>/Gas2l2<tm1a(KOMP)Wtsi>
- Lmna (lamin A): Lmna<Dhe>/Lmna<+> PMID:22819531
- Rpl38 (ribosomal protein L38): Rpl38<Ts>/Rpl38<+> PMID:21062742

Further genes annotated to more specific terms (2):
Chrd, Pgap1
